Structure: SM1L.aap
Species: Caenorhabditis elegans
Database: WormBase anatomy annotations
Description: post-embryonic cell of pedigree SM1L.aap
Identifier: WBbt:0007287
Parent terms: is a post-embryonic cell

Genes expressed here (1):
- dig-1 (Mesocentin): WBPaper00028377
